# PMC10918910__F1

Organism: Homo sapiens
Source: Harmonizome dataset PFOCR Pathway Figure Associations 2024
Set type: pathway
Association: protein-pathway associations extracted from figures in published literature
Measurement: association by literature curation

Mechanisms through which the gut microbiome contributes to oncogenesis (Pathway Figure Optical Character Recognition, )

Genes (7):
AHR, CTNNB1, CYP1A1, CYP1B1, CYP2J2, RASA1, TLR4

Study: PMC10918910
Link: https://pfocr.wikipathways.org/figures/PMC10918910__F1.html
